# response to water deprivation (GO:0009414)

Organism: Arabidopsis thaliana
Source: miEAA, GO Annotations indirect mature

microRNAs (1):
ath-miR397a
